microRNA set: Slc41a2
Species: Mus musculus
Database: miEAA, miRTarBase mature

microRNAs (1):
mmu-miR-340-5p
